Disease: Dyspepsia
Species: Homo sapiens
Database: DisGeNET, all sources
UMLS: C0013395
Class: Sign or Symptom

Score 0.1 to 0.3 (2):
CRH, IFNG

Score below 0.1, mostly text-mined (59):
GNB3, SLC6A4, TRPV1, GAST, S100A8, IL1B, ATP12A, ATP4A, CYP2C19, IL1RN, MIF, SSTR3, AGA, CD14, CHGA, COMT, CTBP1, CYBA, DECR1, FAP, FHIT, GABPA, GGT1, PRLHR, HLA-DQB1,
HP, HTR3A, IL17A, MCM5, NFE2L2, SERPINE1, SERPINB2, SLC26A4, PPY, PTGDS, PTGS1, PTGS2, SCN10A, TGFB1, TNF, TP53, TPH1, SYMPK, SEMA4D, CELA3B, KCNIP3, FOXP3, UGT1A9, CHD7, CYSLTR2,
IL17F, SLCO6A1, VMA21, GSTK1, MIR325, GGTLC5P, GGTLC3, GGT2P, GGTLC4P
